Gene list: rad17
Species: Homo sapiens
Database: Harmonizome dataset GeneRIF Biological Term Annotations
Description: RAD17 homolog (S. pombe). The protein encoded by this gene is highly similar to the gene product of Schizosaccharomyces pombe rad17, a cell cycle checkpoint gene required for cell cycle arrest and DNA damage repair in response to DNA damage. This protein shares strong similarity with DNA replication factor C (RFC), and can form a complex with RFCs. This protein binds to chromatin prior to DNA damage and is phosphorylated by the checkpoint kinase ATR following damage. This protein recruits the RAD1-RAD9-HUS1 checkpoint protein complex onto chromatin after DNA damage, which may be required for its phosphorylation. The phosphorylation of this protein is required for the DNA-damage-induced cell cycle G2 arrest, and is thought to be a critical early event during checkpoint signaling in DNA-damaged cells. Multiple alternatively spliced transcript variants of this gene, which encode four distinct protein isoforms, have been reported. Two pseudogenes, located on chromosomes 7 and 13, have been identified. [provided by RefSeq, Jul 2013] (NCBI Entrez Gene Database, 5884)
Set type: biological term
Association: gene-biological term associations from literature-supported statements describing functions of genes
Measurement: association by literature curation

Genes (12):
- TOPBP1 (DNA topoisomerase II binding protein 1)
- NBN (nibrin)
- CHEK1 (checkpoint kinase 1)
- BRCA1 (BRCA1 DNA repair associated)
- RAD9A (RAD9 checkpoint clamp component A)
- H2AX (H2A.X variant histone)
- ANAPC1 (anaphase promoting complex subunit 1)
- CLSPN (claspin)
- RAD17 (RAD17 checkpoint clamp loader component)
- RAD50 (RAD50 double strand break repair protein)
- MRE11 (MRE11 double strand break repair nuclease)
- CDH1 (cadherin 1)
